# adult fruitless pMP-e (female) neuron

Organism: Drosophila melanogaster
Source: FlyBase phenotype annotations (phenotypic class, or the anatomical structure affected)

Adult fruitless pMP-e neuron of the female. It develops from the DM4 neuroblast (Ren et al., 2016). There are approximately 7 of these cells per hemisphere (Ren et al., 2016). Many of them project upwards to innervate the superior medial protocerebrum (Ren et a., 2016).

Genes whose perturbation gives this phenotype (1):
- tra (transformer): tra<1> (ectopic, female) PMID:18786359

Identifier: FBbt:00110507
Synonyms: adult female fruitless pMP-e neuron; adult female fruitless pMP4 neuron
Parent terms: is a adult fruitless pMP-e neuron; part of female organism
